Organism: Homo sapiens
Source: Enrichr library Enrichr Users Contributed Lists 2020
Set type: gene lists contributed by users
Resource: https://maayanlab.cloud/Enrichr

Genes (429):
GPR155, XRCC2, WDR36, GMCL2, TRAFD1, PEX14, CNPPD1, MCF2L, TMEM63B, TRNAU1AP, ASCC1, PLEKHH3, ATP2B4, RAB11FIP3, SLC36A4, TBC1D9, SLC12A5, DLGAP4, NAA30, TTLL1, TRPM7, POLR2H, ZNF852, CAPN10, TRIM3,
RBM27, ATRIP, RBM33, AAK1, DHX9, MDGA1, ERMN, KCNB2, SATB1, RMND1, POGK, CERKL, TRNT1, SGPL1, MZT1, ARHGEF2, TANK, TIA1, NLGN1, HELLS, PHLDB2, BAG6, NPY2R, TSPYL5, USP14,
TBCK, HMCN1, EXOC6, OLA1, FAAH, SNX27, STXBP2, PAN3, MSH2, NCK1, PLXNB2, SLC25A27, DHX29, SLC39A2, CLASP1, DOT1L, DGKQ, CADM1, FIP1L1, ABCD2, RCCD1, IPO11, SMARCA5, ACOT8, PGAP2,
TRPC1, RBBP9, DLG2, TYW1, OTUD6B, IFITM1, PSRC1, SUCO, SPHKAP, ASPH, GTF2I, UNK, YWHAZ, NUDT3, MTERF3, CREBBP, CALY, TSPAN18, TRMT13, PTPN12, PLCB1, ALDH7A1, BCAS3, NUP93, FBF1,
PPP3CB, CAPN2, DCLK1, ANKS1B, EPS15L1, TSPAN12, LEPROTL1, SUGT1, NBN, PCMT1, CXXC4, B3GALT2, NRXN3, LZTFL1, DRD1, GLOD4, KDM1A, NTM, GMCL1, ABI2, CNOT3, DGKZ, DGKG, TRAIP, ITM2C,
DIS3, COG5, SNAPIN, TMEM91, TRIM59, DVL3, FASTK, SMURF1, BCHE, SH3GLB1, PRDX1, EP400, DPYSL4, WDFY3, CWC22, SRRM2, TCAF1, SFSWAP, ELMOD2, TXNDC16, ABLIM2, PBRM1, MEIS3P2, PI4KA, ACACA,
UHRF2, COMTD1, HARS2, PPP2R3A, CCNH, DBN1, GIN1, HECTD2, CHL1, PHF21A, DLGAP1, PDCD6IP, VPS4B, WDR47, INPP5B, NEUROD6, MEIS3, CLCN2, RANBP17, PDE4A, PTCD2, GPC6, CDON, PFDN5, PDZD2,
PUS1, ETNK1, SLC13A5, SCOC, PDIA5, METTL22, SLC24A2, GPATCH1, ARPC5L, PTBP3, ZKSCAN7, PSMD1, TMEM216, MYRF, TMEM201, TBC1D15, SAFB2, NDUFA7, APOD, CPEB1, THOC5, SLC25A3, MAF, RAB27B, CDC123,
CRTC1, GLIS3, SPOPL, TSNAX, FCHO2, MAPK8IP3, FBXO6, SUN1, TYW1B, ESF1, SPTSSA, IKZF5, CLK2, KCNA2, ING2, GTF3C2, SDHAF3, GORAB, CACNA1C, DIP2B, PDGFRA, P4HTM, SF1, TULP4, PPP4R1,
LDB2, OLFM1, HS1BP3, RIPK4, CDH1, PISD, ADD2, RPS2, PRRC2B, MRPL53, CMPK2, ID2, MIS12, HMBOX1, KLHL23, CAMK2B, ARFRP1, WSCD2, DEPDC5, NAA15, MAPRE2, NPHP1, KLHL2, MRPS31, GTF2H3,
PPIP5K1, PLBD2, VCPKMT, SLAIN2, MYSM1, MRPS5, ZBTB25, DCST1, TPD52L1, TTC13, USP49, ZC3H7A, DNAJC13, WDR73, PTK2B, BECN1, LY6E, MRPS30, CYFIP1, CLK1, SDF4, PPP6C, TRADD, SBSPON, TM9SF4,
HPS1, CRTC3, VPS51, BRF1, DNLZ, ASF1A, TAOK3, MATR3, EIF3A, NRIP1, MEIS3P1, ACP6, AMZ2, TPP1, NACA, ARID4A, USP19, OSGEPL1, CDC73, MAP4, TLE1, CHFR, ARID1B, PLEC, FGFR1,
DENND6A, UBQLN1, GPR68, TBC1D24, PHACTR4, MAP3K2, REXO4, RNPEP, TTC3, FASTKD4, IKBIP, NUB1, RRP1B, HOMER1, KPNA1, RAD52, CAPZB, GSK3B, UHRF1, GBE1, NAP1L4, TOR1AIP1, ZBTB38, IGIP, CLSTN1,
RABGEF1, AKAP9, PCLO, B3GALT1, SAMD5, SMCO3, IFITM3, SCG2, CTDNEP1, SNRNP27, REV1, RAB36, DMXL2, CRK, SEC14L2, BCL6, RPL3, NCSTN, MSX2, DPH7, SYN3, GPR3, MARF1, SRSF1, ANO3,
PRRC2A, ATP8B1, GPR146, MLYCD, EIF4G2, PGR, PCGF1, FBRSL1, SNX5, MPHOSPH10, USP45, SUDS3, LCLAT1, MVB12A, MAP4K4, H6PD, TMEM132B, EIF4E, UCKL1, IKBKB, ARHGEF40, LDHA, CAMTA2, CAP1, CACNB4,
BAG4, RGCC, VAMP5, GABRA1, SPPL2A, CMIP, CPT1C, BIRC6, SLC4A3, CAPN12, UGP2, SRCAP, MKKS, TOMM40, NEURL2, EPHA4, ERC2, CWF19L2, CEP170, TNIK, TECR, METTL9, RC3H2, PLA2G7, AEN,
RPL12, ELAVL4, AGPAT3, FARSA, ABHD17B, LMO3, PDLIM7, PLPP5, FBXO44, NEFH, ARMC1, SYTL2, GAK, NFAT5, TTC19, METTL8, RNF217, BLM, AZIN1, ARHGAP44, UBXN4, PRX, CACYBP, CSRNP3, MCCC1,
CLIP1, NISCH, ADARB2, PRIMPOL

Gene list: depresssion
